Organism: Homo sapiens
Source: Probes & Drugs

Targets (4):
- BCL2 (BCL2 apoptosis regulator): biochemical pActivity 4.82
- MDM2 (MDM2 proto-oncogene): biochemical pActivity 7.06; cellular pActivity 5.34
- MDM4 (MDM4 regulator of p53): biochemical pActivity 5.16
- TP53 (tumor protein p53): biochemical pActivity 7.06; cellular pActivity 5.34

Compound: nutlin-3
